microRNA set: negative regulation of skeletal muscle cell differentiation (GO:2001015)
Species: Homo sapiens
Database: miEAA, GO Annotations indirect mature

microRNAs (79):
hsa-miR-4768-5p, hsa-miR-3148, hsa-miR-211-5p, hsa-miR-141-5p, hsa-miR-1470, hsa-let-7i-3p, hsa-miR-6892-3p, hsa-miR-7850-5p, hsa-miR-130b-5p, hsa-miR-4287, hsa-miR-3978, hsa-miR-6124, hsa-miR-4778-5p, hsa-miR-3124-3p, hsa-miR-4659b-3p, hsa-miR-4520-3p, hsa-miR-7113-3p, hsa-miR-6798-3p, hsa-miR-5088-3p, hsa-miR-6809-3p, hsa-miR-4755-5p, hsa-miR-7106-3p, hsa-miR-1-3p, hsa-miR-3646, hsa-miR-2115-5p,
hsa-miR-516b-3p, hsa-miR-548as-3p, hsa-miR-335-3p, hsa-miR-6749-3p, hsa-miR-607, hsa-miR-5006-3p, hsa-miR-516a-3p, hsa-miR-3183, hsa-miR-1236-3p, hsa-miR-629-3p, hsa-miR-3613-3p, hsa-miR-9-5p, hsa-miR-6867-3p, hsa-miR-4713-5p, hsa-miR-4685-3p, hsa-miR-4520-2-3p, hsa-miR-1238-3p, hsa-miR-6792-3p, hsa-miR-548ac, hsa-miR-5571-5p, hsa-miR-5591-3p, hsa-miR-2276-5p, hsa-miR-145-5p, hsa-miR-3182, hsa-miR-548h-3p,
hsa-miR-6833-3p, hsa-miR-4659a-3p, hsa-miR-7162-5p, hsa-miR-3662, hsa-miR-6780a-3p, hsa-miR-6515-3p, hsa-miR-660-5p, hsa-miR-4667-3p, hsa-miR-4778-3p, hsa-miR-627-3p, hsa-miR-642a-5p, hsa-miR-204-5p, hsa-miR-4753-3p, hsa-miR-6846-3p, hsa-miR-3927-5p, hsa-miR-4652-3p, hsa-miR-548d-3p, hsa-miR-4529-3p, hsa-miR-548bb-3p, hsa-miR-4723-3p, hsa-miR-6832-3p, hsa-miR-4691-5p, hsa-miR-623, hsa-miR-4469, hsa-miR-3667-5p,
hsa-miR-877-3p, hsa-miR-548z, hsa-miR-6875-3p, hsa-miR-6769b-3p
